# positive regulation of kinetochore assembly

Organism: Caenorhabditis elegans
Source: Gene Ontology annotations
Aspect: biological process
Evidence codes: IGI genetic interaction; IMP mutant phenotype

Any process that activates or increases the frequency, rate or extent of kinetochore assembly.

Genes annotated directly (4):
- knl-3 (Kinetochore NuLl): involved in, IMP PMID:18765790
- ndc-80 (Kinetochore protein ndc-80): involved in, IGI with spdl-1 PMID:18765790; IGI with rod-1 PMID:18765790
- rod-1 (Kinetochore-associated protein rod-1): involved in, IGI with ndc-80 PMID:18765790
- spdl-1 (Spindly-like protein spdl-1): involved in, IGI with ndc-80 PMID:18765790

Identifier: GO:1905561
Synonyms: up regulation of kinetochore assembly; up-regulation of kinetochore assembly; upregulation of kinetochore assembly
Parent terms: is a positive regulation of protein-containing complex assembly; is a regulation of kinetochore assembly; is a positive regulation of organelle assembly; is a positive regulation of chromosome organization
Regulates: positively regulates kinetochore assembly
